Organism: Homo sapiens
Source: miEAA, GO Annotations mature

microRNAs (3):
hsa-miR-195-5p, hsa-miR-205-5p, hsa-miR-152-3p

microRNA set: negative regulation of fibroblast growth factor production (GO:0090272)
